# response to lithium ion

Organism: Mus musculus
Source: Gene Ontology annotations
Aspect: biological process
Evidence codes: IDA direct assay; IEA electronic annotation; IMP mutant phenotype; ISO sequence orthology

Any process that results in a change in state or activity of a cell or an organism (in terms of movement, secretion, enzyme production, gene expression, etc.) as a result of a lithium (Li+) ion stimulus.

Genes annotated directly (4):
- Atp1a3 (ATPase, Na+/K+ transporting, alpha 3 polypeptide): acts upstream of or within, IMP PMID:22025725
- Grin2a (glutamate receptor, ionotropic, NMDA2A (epsilon 1)): involved in, ISO
- Impa2 (inositol monophosphatase 2): involved in, IEA; ISO
- Armh4 (armadillo-like helical domain containing 4): acts upstream of or within, IDA PMID:31655130

Further genes annotated to more specific terms (16):
- Adcy7 (adenylate cyclase 7)
- Calr (calreticulin)
- Cdh1 (cadherin 1)
- Cdkn1b (cyclin dependent kinase inhibitor 1B)
- Cebpa (CCAAT/enhancer binding protein alpha)
- Fabp4 (fatty acid binding protein 4, adipocyte)
- Fas (Fas cell surface death receptor)
- Gsk3a (glycogen synthase kinase 3 alpha)
- Id2 (inhibitor of DNA binding 2)
- Myog (myogenin)
- Nfatc3 (nuclear factor of activated T cells, cytoplasmic, calcineurin dependent 3)
- Nfatc4 (nuclear factor of activated T cells, cytoplasmic, calcineurin dependent 4)
- Pparg (peroxisome proliferator activated receptor gamma)
- Shh (sonic hedgehog signaling molecule)
- Slc13a2 (solute carrier family 13 (sodium-dependent dicarboxylate transporter), member 2)
- Slc13a5 (solute carrier family 13 (sodium-dependent citrate transporter), member 5)

Identifier: GO:0010226
Parent terms: is a response to metal ion
Child terms with annotated genes: cellular response to lithium ion (16)
